# Valgus deformities of feet

Organism: Homo sapiens
Source: DisGeNET, all sources
Class: Anatomical Abnormality

Score 0.1 to 0.3 (26):
ATRX CAPN1 COL6A1 COL6A2 COL6A3 COL12A1 FBN1 FLNC GARS1 GLI3 PTCH1 SPAST TCF4 TPM2 TPM3 GDF5 TRIP4 LONP1 PUF60 BSCL2 FKBP14 WDR19 REEP1 MYPN RFT1
KANSL1

UMLS: C1578482
